Set: Butanoate metabolism
Species: Caenorhabditis elegans
Database: WormEnrichr library KEGG 2019
Set type: genes taking part in a curated pathway

Genes (18):
ech-1.2, ech-8, C05C10.3, hacd-1, alh-7, Y71G12B.10, ech-7, F54C8.1, gta-1, lhgd-1, sur-5, ech-6, kat-1, unc-25, hmgs-1, T02G5.7, ech-1.1, ech-9
